Organism: Drosophila melanogaster
Source: FlyEnrichr library GO Biological Process GeneRIF Predicted zscore
Set type: genes predicted for the term from their co-expression with genes already linked to it

Genes (44):
- numb (numb)
- CBP (sarcoplasmic calcium-binding protein)
- Psi (P-element somatic inhibitor)
- Delta (delta)
- jing (jing)
- rump (rumpelstiltskin)
- ec (echinus)
- shg (shotgun)
- sdk (sidekick)
- fz (frizzled)
- CtBP (C-terminal Binding Protein)
- fz2 (frizzled 2)
- ed (echinoid)
- ogre (optic ganglion reduced)
- exd (extradenticle)
- sinu (sinuous)
- dlp (dally-like)
- Wnt5 (Wnt oncogene analog 5)
- Inx2 (Innexin 2)
- psq (pipsqueak)
- Nrx-IV (Neurexin IV)
- PlexB (Plexin B)
- grh (grainy head)
- ci (cubitus interruptus)
- Tollo (tollo)
- EcR (Ecdysone receptor)
- Fas3 (Fasciclin 3)
- AGO1 (Argonaute-1)
- ihog (interference hedgehog)
- drl (derailed)
- wg (wingless)
- 18w (18 wheeler)
- emc (extra macrochaetae)
- pzg (putzig)
- Inx3 (Innexin 3)
- trn (tartan)
- heph (hephaestus)
- Dlish (Dachs ligand with SH3s)
- N (Notch)
- fj (four-jointed)
- nkd (naked cuticle)
- chm (chameau)
- ft (fat)
- bowl (brother of odd with entrails limited)

Set: positive regulation of developmental growth (GO:0048639)
